Set: Hermanski-Pudlak Syndrome
Species: Homo sapiens
Database: Harmonizome dataset HuGE Navigator Gene-Phenotype Associations
Set type: phenotype
Association: gene-phenotype associations by automated GWAS curation
Measurement: genetic association by text-mining

Genes (7):
SLC45A2, TYRP1, OCA2, HPS1, HPS3, HPS4, TYR
